Organism: Homo sapiens
Source: Enrichr library COMPARTMENTS Curated 2025
Set type: proteins located in a subcellular compartment
Resource: https://compartments.jensenlab.org/Search

Genes (181):
AKAP14, AMBRA1, ARFGEF2, ARL6, ATG14, ATG16L1, ATG5, ATG7, BBOF1, BBS1, BBS7, BRWD1, BSN, CAMSAP3, CCDC146, CCDC39, CCDC40, CCDC63, CCSAP, CDKL5, CEP162, CFAP100, CFAP126, CFAP144, CFAP161,
CFAP184, CFAP20, CFAP206, CFAP210, CFAP221, CFAP251, CFAP263, CFAP36, CFAP43, CFAP45, CFAP46, CFAP52, CFAP53, CFAP54, CFAP61, CFAP70, CFAP73, CFAP74, CFAP77, CFAP91, CIMIP2B, CIMIP2C, CLASP1, CLASP2, CLTA,
CLTB, DCDC2, DCTN1, DNAAF1, DNAAF19, DNAH1, DNAH11, DNAH12, DNAH17, DNAH2, DNAH3, DNAH5, DNAH7, DNAH8, DNAH9, DNAI1, DNAI2, DNAI3, DNAI4, DNAI7, DNAJB13, DNAL1, DNALI1, DNHD1, DRC1,
DRC2, DRC3, DRC4, DYDC1, DYNC2H1, DYNC2I2, DYNC2LI1, DYNLT4, EFHB, EFHC1, EFHC2, EIF4EBP2, ENKUR, ERC1, ERC2, FMR1, GABARAP, GPSM2, GRIK3, HIP1R, HYDIN, IFT140, IFT172, IFT54, IFT70A,
IFT70B, INPP5E, INSC, IQUB, KIFAP3, LCA5, LCA5L, LLGL1, LRRC43, LRRK2, MAP1LC3B, MAP4, MAPRE2, METAP2, MNS1, MYO5B, NME5, NME7, NME8, NUMA1, ODAD1, ODAD2, ODAD3, ODAD4, PACRG,
PCLO, PHLDB1, PHLDB2, PIK3C3, PIK3R4, PRKD2, RIBC2, RIMS1, RIMS2, RIMS3, RIMS4, ROPN1L, RP1L1, RPGRIP1L, RSPH1, RSPH14, RSPH3, RSPH4A, RSPH6A, RSPH9, SAPCD2, SAXO1, SAXO2, SEPTIN2, SEPTIN7,
SEPTIN9, SOD1, SPACA9, SPAG16, SPAG17, SPAG6, SPAG8, SPATA4, SPATA7, SPEF1, SSNA1, TCHP, TEKT1, TEKT2, TEKT3, TEKT4, TOGARAM1, TTLL3, TTLL8, TUBA1A, TUBB4A, TUBB4B, UHMK1, UNC13A, UNC13B,
UNC13C, WDPCP, WDR11, WDR35, WDR54, ZC3H14

Gene list: CYTOPLASMIC REGION
